e2f5
Homo sapiens, Harmonizome dataset GeneRIF Biological Term Annotations

E2F transcription factor 5, p130-binding. The protein encoded by this gene is a member of the E2F family of transcription factors. The E2F family plays a crucial role in the control of cell cycle and action of tumor suppressor proteins and is also a target of the transforming proteins of small DNA tumor viruses. The E2F proteins contain several evolutionarily conserved domains that are present in most members of the family. These domains include a DNA binding domain, a dimerization domain which determines interaction with the differentiation regulated transcription factor proteins (DP), a transactivation domain enriched in acidic amino acids, and a tumor suppressor protein association domain which is embedded within the transactivation domain. This protein is differentially phosphorylated and is expressed in a wide variety of human tissues. It has higher identity to E2F4 than to other family members. Both this protein and E2F4 interact with tumor suppressor proteins p130 and p107, but not with pRB. Alternative splicing results in multiple variants encoding different isoforms. [provided by RefSeq, Jul 2008] (NCBI Entrez Gene Database, 1875)

Set type: biological term
Association: gene-biological term associations from literature-supported statements describing functions of genes
Measurement: association by literature curation

Genes (6):
RB1 CDKN2A TRAF3 E2F5 LOXL2 MIR106B
